microRNA set: IQCE
Species: Homo sapiens
Database: miEAA, miRTarBase mature

microRNAs (20):
hsa-miR-375-3p, hsa-miR-451b, hsa-miR-211-5p, hsa-miR-4287, hsa-miR-2467-3p, hsa-miR-513b-5p, hsa-miR-7110-3p, hsa-miR-124-3p, hsa-miR-125b-2-3p, hsa-miR-4469, hsa-miR-3678-3p, hsa-miR-6733-5p, hsa-miR-4457, hsa-miR-7113-3p, hsa-miR-4681, hsa-miR-204-5p, hsa-miR-6739-5p, hsa-miR-221-3p, hsa-miR-4685-3p, hsa-miR-3153
